Organism: Mus musculus
Source: TFLink, small- and large-scale evidence (part 2 of 2)

Targets, continued:
Mmadhc Mmd2 Mmel1 Mmgt2 Mmp11 Mmp2 Mmp24 Mmp9 Mms22l Mnd1 Mnmip1 Mns1 Mob1a Mob4 Mocs3 Mogat2 Mogs Mon1a Morc2a Morn1 Morn2 Morn3 Morn4 Mov10 Mov10l1
Mpc2 Mpg Mphosph10 Mphosph6 Mpl Mpnd Mpo Mpp2 Mpp3 Mpped1 Mprip Mpz Mpzl1 Mrc2 Mrm1 Mrm2 Mrnip Mroh1 Mroh3 Mroh7 Mroh8 Mrpl1 Mrpl10 Mrpl13 Mrpl14
Mrpl17 Mrpl18 Mrpl19 Mrpl21 Mrpl23 Mrpl28 Mrpl30 Mrpl32 Mrpl33 Mrpl34 Mrpl38 Mrpl39 Mrpl40 Mrpl44 Mrpl48 Mrpl49 Mrpl50 Mrpl52 Mrpl53 Mrpl57 Mrpl58 Mrpl9 Mrps15 Mrps17 Mrps18c
Mrps21 Mrps24 Mrps25 Mrps27 Mrps30 Mrps31 Mrps33 Mrrf Mrtfa Mrto4 Ms4a15 Msantd1 Msgn1 Msh3 Msh5 Msi1 Msi2 Msl1 Msmo1 Msmp Msrb2 Mta1 Mtbp Mtcl1 Mtcl2
Mterf3 Mterf4 Mtf2 Mtfmt Mtfr1 Mtg1 Mtg2 Mthfd1 Mthfd1l Mthfd2l Mthfr Mtif2 Mtmr10 Mtmr11 Mtmr14 Mtmr6 Mtmr9 Mtnap1 Mto1 Mtpap Mtrr Mtss2 Mtus1 Mtx1 Muc2
Muc3a Muc4 Muc6 Mul1 Mus81 Mvb12b Mvd Mx1 Mx2 Mxd3 Mxi1 Mxra8 Myadm Mybl2 Myd88 Myef2 Myh10 Myh14 Myh9 Myl2 Myl3 Myl4 Myl9 Mylk3 Mylpf
Myo15a Myo18a Myo1c Myo1g Myo3b Myo5b Myo7a Myod1 Myog Myom1 Myom3 Myorg Myoz3 Myt1 Myt1l N4bp2l2 N4bp3 Naa12 Naa20 Naa25 Naa30 Naa60 Naaa Nab2 Nabp2
Nacad Nacc2 Nadk Nadk2 Naf1 Nagk Nags Nanos1 Nans Napa Napsa Nat8f1 Nat9 Nav1 Naxd Nbdy Ncam1 Ncaph2 Ncbp2 Ncbp2as2 Ncbp3 Nccrp1 Ncf1 Ncf2 Ncf4
Nck2 Nckap1 Nckap5l Nckipsd Ncln Ncmap Ncoa1 Ncoa2 Ncor2 Ncs1 Ndc1 Nde1 Ndel1 Ndrg2 Ndrg3 Ndrg4 Ndst1 Ndufa12 Ndufa3 Ndufa5 Ndufaf1 Ndufaf3 Ndufaf8 Ndufb7 Ndufs1
Ndufs2 Ndufs3 Ndufs7 Ndufv1 Nebl Necab2 Necab3 Necap2 Nectin2 Nectin3 Nedd1 Nefh Nek1 Nek3 Nek4 Nek6 Nek9 Nelfa Nelfb Nelfcd Nelfe Nemp1 Nemp2 Nenf Net1
Neu1 Neurl1a Neurl2 Neurl3 Neurl4 Neurog3 Nexn Nfam1 Nfat5 Nfatc3 Nfe2l1 Nfic Nfix Nfkb1 Nfkb2 Nfkbia Nfkbid Nfkbil1 Nfkbiz Nfs1 Nfxl1 Nfyb Ngly1 Nhlrc2 Nhlrc3
Nhlrc4 Niban1 Niban2 Nif3l1 Ninj1 Nipbl Nipsnap1 Nisch Nkapd1 Nkiras1 Nkiras2 Nkpd1 Nkx2-5 Nlgn2 Nlrc3 Nlrp1a Nmbr Nme1 Nme4 Nmnat1 Nmnat2 Nmral1 Nnt Noa1 Nob1
Noc2l Nol10 Nol3 Nol4l Nol6 Nomo1 Nop14 Nop58 Nop9 Nos1 Nos2 Nosip Notch1 Notch4 Nova2 Noxo1 Npc1 Npc2 Npdc1 Nphp1 Nphp4 Nphs2 Npr2 Nprl3 Npsr1
Nptxr Npw Nr1d1 Nr1h3 Nr1h4 Nr1i3 Nr2c2 Nr2e3 Nr2f6 Nradd Nras Nrbp1 Nrf1 Nrip2 Nrm Nrp2 Nrxn2 Nsa2 Nsfl1c Nsl1 Nsmce3 Nsun3 Nsun5 Nsun7 Nt5dc2
Nt5el Nt5m Ntan1 Nthl1 Ntmt1 Ntn3 Ntng2 Ntrk1 Nuak1 Nub1 Nucb1 Nudt1 Nudt14 Nudt16l2 Nudt18 Nudt19 Nudt4 Nuf2 Nufip2 Nup133 Nup153 Nup210 Nup214 Nup42 Nup54
Nup85 Nupr1 Nvl Nwd1 Nxf1 Nxnl1 Nyap1 Oard1 Oas2 Oas3 Oaz1 Oaz2 Obp2a Obscn Obsl1 Ocel1 Ocstamp Odad3 Odf2 Odf2l Odr4 Ogfod3 Ogfr Ogt Olfm5
Olfml2b Olfml3 Onecut3 Opa1 Oplah Optc Or2bd2 Or55b4 Or6ae1 Or6b3 Orai1 Orai2 Orai3 Orc6 Orm2 Ormdl1 Osbp2 Osbpl10 Osbpl1a Osbpl7 Osbpl8 Oscp1 Osgep Osgin1 Ost4
Ostm1 Otog Otop2 Otub1 Otub2 Otud3 Otud4 Otulin Oxct1 Oxsm P2rx4 P2rx6 P2ry2 P2ry6 P3h3 P4ha2 Pa2g4 Pabir2 Pabpc1l Pabpc4 Pabpn1 Pacrgl Pacs1 Pacs2 Pacsin1
Pacsin3 Padi1 Padi2 Padi3 Padi4 Paf1 Pafah1b1 Pafah1b3 Pafah2 Pagr1a Paip1 Paip2 Paip2b Pak1 Pak2 Pakap Palb2 Pald1 Palld Pam16 Pan3 Pank2 Panx2 Papln Pappa2
Paqr5 Paqr6 Pard3 Pard6b Parg Park7 Parn Parp2 Parp3 Parp4 Parp8 Parva Parvb Patj Patz1 Pax2 Pax5 Pax6 Paxip1 Pbk Pbld1 Pbld2 Pbx3 Pbx4 Pcbd1
Pcbp2 Pcbp3 Pcdh1 Pcdhgc3 Pcf11 Pcgf3 Pcgf5 Pcid2 Pcif1 Pcm1 Pcmt1 Pcmtd2 Pcna Pcnx2 Pcnx3 Pcolce Pcp2 Pcsk4 Pcyt1a Pcyt2 Pdap1 Pdcd2l Pdcd5 Pde10a Pde2a
Pde4c Pde4d Pde4dip Pde5a Pde7a Pde8b Pde9a Pdgfa Pdgfb Pdgfc Pdgfra Pdha1 Pdhx Pdia5 Pdk1 Pdk2 Pdlim2 Pdlim3 Pdrg1 Pds5a Pdss1 Pdxp Pdzd2 Pdzd4 Pdzk1
Pdzk1ip1 Pea15a Pear1 Pecam1 Peds1 Peg10 Peg3 Peli1 Peli3 Pemt Pepd Pepf Per1 Pex12 Pex3 Pex5 Pfdn4 Pfdn5 Pfdn6 Pfkfb2 Pfn2 Pfn4 Pgap2 Pgap3 Pgap6
Pgbd5 Pgf Pgghg Pgk1 Pgm2 Pgm5 Pgpep1 Pgrmc2 Pgs1 Phactr1 Phactr2 Phactr3 Phactr4 Phc2 Phc3 Pheta2 Phf12 Phf19 Phf2 Phf21a Phf21b Phf24 Phf3 Phf5a Phf6
Phip Phka2 Phlda2 Phlda3 Phldb1 Phldb3 Phospho2 Phox2a Phpt1 Phrf1 Phtf1 Phtf2 Phyhd1 Pias1 Pias2 Pias3 Pias4 Pibf1 Pick1 Pidd1 Pierce2 Piezo1 Pigc Pigf Pigg
Pign Pigp Pigx Pigz Pih1d2 Pik3c2a Pik3cb Pik3ip1 Pik3r1 Pik3r2 Pik3r4 Pikfyve Pim2 Pimreg Pinx1 Pip4p2 Pip5k1c Pir Pisd Pitpnc1 Pitpnm2 Pitpnm3 Pitx2 Pitx3 Pkd2
Pkdcc Pkdrej Pkig Pklr Pkm Pkn3 Pkp3 Pla2g15 Pla2g1b Pla2g2c Pla2g2d Pla2g2e Pla2g3 Pla2g5 Pla2g6 Plag1 Plcb2 Plcb3 Plcg1 Plch2 Plcl2 Plcxd1 Pld3 Plec Plek
Plekha4 Plekha6 Plekha7 Plekhb2 Plekhf1 Plekhg1 Plekhg2 Plekhg4 Plekhg5 Plekhg6 Plekhh2 Plekhh3 Plekhm2 Plin2 Plin3 Plk2 Plod1 Plod2 Plod3 Plpp7 Plppr3 Plscr1 Pltp Plxdc1 Plxna3
Plxnb1 Plxnb2 Plxnb3 Plxnc1 Pm20d1 Pmepa1 Pmf1 Pmm1 Pmm2 Pmp22 Pmpcb Pms1 Pmvk Pnisr Pnkd Pnkp Pnma2 Pnmt Pno1 Pnpla2 Pnpla3 Pnpla6 Pnpla7 Pnpt1 Poc1b
Poc5 Podn Podnl1 Podxl Podxl2 Pofut1 Pogk Poglut2 Pold1 Pold2 Pold3 Pole2 Pole3 Polg2 Poli Polk Poln Polq Polr1h Polr1has Polr2b Polr2h Polr2i Polr2l Polr2m
Polr3d Polr3f Polr3g Polr3gl Polr3h Pomgnt1 Pomk Pomp Pomt1 Pon1 Pop5 Por Pou2af3 Pou2f1 Pou2f2 Pou6f1 Ppa1 Ppara Ppcs Ppfia3 Ppia Ppil2 Ppil3 Ppil4 Ppm1f
Ppox Ppp1cc Ppp1r14b Ppp1r15a Ppp1r15b Ppp1r16a Ppp1r16b Ppp1r18 Ppp1r1b Ppp1r21 Ppp1r3e Ppp1r9a Ppp1r9b Ppp2cb Ppp2r2c Ppp2r3a Ppp2r5a Ppp4r1 Ppp4r3a Ppp6c Pprc1 Pptc7 Ppwd1 Ppy Pradc1
Prap1 Prcd Prcp Prdm10 Prdm9 Prdx2 Prelid1 Prepl Prickle2 Prim2 Prkacb Prkar1a Prkar1b Prkca Prkcd Prkcsh Prkcz Prm1 Prm3 Prmt3 Prmt6 Prmt9 Prn Prnp Proca1
Procr Prodh Prokr1 Prop1 Prorsd1 Pros1 Proser1 Proz Prpf18 Prpf19 Prpf4 Prpf40a Prpf40b Prpsap1 Prr14 Prr22 Prr29 Prr3 Prr33 Prr36 Prr5 Prrc2a Prrc2b Prrg2 Prrt2
Prrx2 Prss30 Prss32 Prss34 Prss36 Prss41 Prss44 Prss56 Prss57 Prtg Prtn3 Prune2 Psapl1 Psd Psd2 Psd4 Psen1 Psen2 Psma1 Psma4 Psma7 Psmb1 Psmb2 Psmb4 Psmb6
Psmb8 Psmc1 Psmc2 Psmd1 Psmd3 Psmd5 Psme3ip1 Psme4 Psmf1 Psmg3 Psph Psrc1 Pstpip1 Ptafr Ptbp1 Ptbp2 Ptbp3 Ptcd1 Ptcd2 Ptch1 Ptch2 Ptcra Ptdss1 Pten Ptgds
Ptger1 Ptges Ptges2 Ptgfr Ptgfrn Ptgir Ptgr2 Ptk2 Ptk7 Ptma Ptms Ptov1 Ptp4a2 Ptp4a3 Ptpa Ptpn11 Ptpn12 Ptpn13 Ptpn14 Ptpn18 Ptpn21 Ptpn23 Ptpn4 Ptpn5 Ptpn6
Ptpn7 Ptpra Ptprf Ptprj Ptprn Ptprr Ptprt Pttg1ip Ptx3 Pura Purb Pvalb Pwwp2b Pwwp3a Pxdn Pxk Pxn Pygl Pygo2 Pym1 Pyroxd1 Qpctl Qrfp Qsox1 Qtgal
Qtrt2 R3hcc1 R3hdm4 R3hdml Rab11a Rab11b Rab11fip1 Rab11fip2 Rab11fip3 Rab11fip5 Rab12 Rab13 Rab14 Rab17 Rab22a Rab23 Rab25 Rab27a Rab28 Rab2b Rab33b Rab34 Rab36 Rab39a Rab3c
Rab3gap2 Rab3il1 Rab40b Rab43 Rab44 Rab4a Rab4b Rab5a Rab5b Rab9 Rab9b Rabep1 Rabgap1 Rabgef1 Rabggta Rabggtb Rabl6 Rac2 Racgap1 Rad51c Rad54b Rad54l2 Rad9b Radil Raf1
Rai1 Ralb Ralgapa1 Ralgapa2 Ralgds Ralgps2 Ramac Ramp1 Ranbp2 Rap1gap Rap2a Rapgef2 Rapgef3 Rapgefl1 Rara Rarg Rarres1 Rasa1 Rasa4 Rasd1 Rasgef1a Rasgrp2 Rasl10a Rasl11a Rassf1
Rassf2 Rassf5 Rassf7 Rassf8 Rb1 Rb1cc1 Rbbp4 Rbbp5 Rbbp7 Rbbp8 Rbck1 Rbfox2 Rbfox3 Rbks Rbl2 Rbm14 Rbm18 Rbm19 Rbm22 Rbm25 Rbm34 Rbm41 Rbm42 Rbm45 Rbm8a
Rbp4 Rbpj Rbpms Rc3h2 Rcan1 Rcc1 Rcn1 Rcn2 Rcn3 Rcor1 Rcor2 Rcor3 Rcsd1 Rd3 Rdh10 Rdm1 Reck Recql Recql5 Reep2 Reep6 Rela Relch Rell2 Relt
Rem2 Repin1 Reps2 Resf1 Retreg2 Retreg3 Retsat Rev3l Rexo1 Rexo2 Rfc2 Rfc5 Rffl Rflna Rflnb Rft1 Rfx1 Rgl1 Rgl2 Rgl3 Rgma Rgs12 Rgs14 Rgs17 Rgs19
Rgs3 Rgs7 Rgs8 Rgs9bp Rhbdd1 Rhbdd2 Rhbdd3 Rhbdf1 Rhbdf2 Rhbdl3 Rhbg Rhno1 Rho Rhoa Rhobtb3 Rhod Rhog Rhpn1 Ribc2 Ric8a Ric8b Rictor Rida Riiad1 Rilpl1
Ring1 Rinl Riok2 Ripor1 Ripor3 Rit1 Rita1 Rlbp1 Rmdn3 Rmi1 Rmnd1 Rnaseh1 Rnasek Rnaset2a Rnaset2b Rnf103 Rnf111 Rnf122 Rnf123 Rnf13 Rnf14 Rnf141 Rnf157 Rnf166 Rnf167
Rnf169 Rnf170 Rnf186 Rnf20 Rnf208 Rnf216 Rnf217 Rnf220 Rnf227 Rnf25 Rnf26 Rnf4 Rnf41 Rnf43 Rnf44 Rnf5 Rnf7 Rnls Rnpc3 Rnpepl1 Robo3 Robo4 Rock2 Rogdi Rom1
Romo1 Ropn1l Rorb Rorc Rpa3 Rpap2 Rpf1 Rpgrip1l Rph3a Rph3al Rpl10a Rpl11 Rpl13a Rpl15 Rpl18 Rpl21 Rpl24 Rpl26 Rpl27 Rpl28 Rpl3 Rpl30 Rpl36 Rpl36a Rpl37
Rpl41 Rpl5 Rpl7a Rpl8 Rpl9 Rplp0 Rplp2 Rpn2 Rpp21 Rprd1b Rps10 Rps12 Rps17 Rps18 Rps19 Rps19bp1 Rps20 Rps23 Rps23rg1 Rps26 Rps27l Rps5 Rps6ka1 Rps6kc1 Rps7
Rptor Rragb Rragc Rrbp1 Rrm2 Rrp15 Rrp1b Rrp8 Rskr Rsph1 Rspo1 Rsrc1 Rtkn Rtn2 Rtn4 Rtp4 Rubcn Rufy2 Rufy3 Rundc3a Runx1t1 Runx2 Runx3 Rusc1 Rusc2
Rusf1 Ruvbl2 Rxra Rxrb Rybp S100a10 S100a11 S100a16 S100a3 S100a4 S100b S1pr1 S1pr4 Sack1e Sack1h Sacm1l Sacs Safb Safb2 Samd1 Samd11 Samd14 Samd15 Samd5 Samd8
Samhd1 Samtor Sap25 Sapcd2 Sar1a Sar1b Sardh Sart3 Satb1 Satb2 Saxo4 Saxo6 Sbf1 Sbk3 Sbno2 Sbsn Scaf1 Scamp1 Scap Scarb1 Scarb2 Scarf2 Scg5 Schip1 Sclt1
Scml2 Scn1b Scn5a Scnn1a Scnn1g Sco1 Scp2 Scrib Scrn1 Scrt2 Scube3 Scx Sdc3 Sdccag8 Sde2 Sdf2 Sdhaf2 Sdhc Sdhd Sdk2 Sdr16c5 Sds Sdsl Sec13 Sec14l1
Sec14l2 Sec14l3 Sec14l4 Sec16a Sec22b Sec22c Sec23a Sec23b Sec24a Sec31b Sec61a1 Sec61g Secisbp2 Secisbp2l Sel1l Sel1l2 Selenbp2 Selenow Selplg Sema3f Sema3g Sema4a Sema4b Sema4c Sema4d
Sema4g Sema5b Senp6 Senp7 Senp8 Septin1 Septin10 Septin11 Septin3 Septin4 Septin5 Septin7 Septin8 Septin9 Serac1 Serf1 Sergef Serhl Serinc2 Serinc3 Serpina6 Serpinc1 Serpinf1 Serpinh1 Sertad1
Sertad3 Sertad4 Set Setbp1 Setd1a Setd1b Setd2 Setd6 Setdb2 Setmar Setx Sez6 Sez6l2 Sf3a1 Sf3a2 Sf3a3 Sfi1 Sfr1 Sfswap Sfta2 Sftpa1 Sftpc Sfxn2 Sfxn5 Sgip1
Sgk1 Sgms1 Sgsm2 Sgsm3 Sgtb Sh2b1 Sh2b3 Sh2d3c Sh2d6 Sh3bgr Sh3bgrl3 Sh3bp1 Sh3bp2 Sh3glb1 Sh3glb2 Sh3rf2 Sh3tc1 Shank1 Shc4 Shf Shisa5 Shisa7 Shisa8 Shisal1 Shkbp1
Shld1 Shld2 Shoc2 Shox2 Shpk Shroom1 Shroom3 Shtn1 Sigirr Siglec5 Siglece Siglecg Sigmar1 Sik1 Simc1 Sipa1l2 Sipa1l3 Sirpa Sirt2 Sirt4 Sirt7 Sit1 Six2 Six5 Ska3
Ski Skic2 Skic3 Skil Skp1 Sla Slc11a1 Slc12a2 Slc12a4 Slc12a5 Slc12a6 Slc12a9 Slc14a1 Slc15a5 Slc16a1 Slc16a10 Slc16a13 Slc16a3 Slc17a5 Slc18a1 Slc18a2 Slc19a1 Slc1a6 Slc20a2 Slc22a15
Slc22a4 Slc23a2 Slc23a4 Slc24a3 Slc24a4 Slc25a10 Slc25a11 Slc25a12 Slc25a15 Slc25a17 Slc25a22 Slc25a25 Slc25a26 Slc25a28 Slc25a29 Slc25a36 Slc25a38 Slc25a39 Slc25a4 Slc25a40 Slc25a44 Slc25a45 Slc25a47 Slc26a10 Slc26a11
Slc26a6 Slc26a9 Slc29a1 Slc2a3 Slc2a7 Slc2a9 Slc30a2 Slc30a3 Slc30a4 Slc33a1 Slc34a1 Slc35a1 Slc35b1 Slc35b4 Slc35d1 Slc35f5 Slc35g1 Slc35h1 Slc37a1 Slc38a1 Slc38a10 Slc38a2 Slc38a3 Slc38a8 Slc38a9
Slc39a1 Slc39a11 Slc39a13 Slc39a14 Slc39a3 Slc39a4 Slc39a7 Slc3a2 Slc43a1 Slc43a2 Slc44a4 Slc45a1 Slc45a4 Slc46a1 Slc46a3 Slc4a1 Slc4a11 Slc4a2 Slc4a3 Slc4a5 Slc4a8 Slc4a9 Slc5a11 Slc66a2 Slc67a1
Slc68a1 Slc6a1 Slc6a12 Slc6a13 Slc6a16 Slc6a19 Slc6a20a Slc6a21 Slc6a3 Slc6a8 Slc6a9 Slc7a1 Slc7a10 Slc7a5 Slc7a9 Slc8a2 Slc8b1 Slc9a1 Slco2b1 Slco3a1 Slco4a1 Slf2 Slirp Slit2 Slk
Slmap Slurp1 Slx9 Smad3 Smad5 Smad6 Smad7 Smagp Smarcb1 Smarcc1 Smarcd1 Smarcd2 Smarcd3 Smarce1 Smc1a Smc5 Smchd1 Smco2 Smdt1 Smg1 Smg5 Smg8 Smg9 Smim11 Smim12
Smim33 Smim35 Smim41 Smim45 Smn1 Smndc1 Smox Smpd1 Smpd2 Smpd5 Sms Smtn Smtnl2 Smu1 Snap47 Snapc2 Snapc4 Snapin Sncb Snd1 Sned1 Snf8 Snip1 Snn Snorc
Snrnp200 Snrnp27 Snrnp40 Snrpa Snrpa1 Snrpb2 Snrpc Snrpd3 Sntb2 Snx1 Snx15 Snx16 Snx18 Snx21 Snx22 Snx27 Snx29 Snx3 Snx31 Snx4 Snx6 Snx7 Soat1 Sobp Socs1
Socs3 Son Sorl1 Sort1 Sos1 Sowahc Sox13 Sox5 Sox8 Sox9 Sp1 Sp140l2 Sp3 Sp6 Spaca9 Spag7 Spart Spata13 Spata21 Spata2l Spata31d1e Spata31e2 Spata7 Spats2l Spdl1
Spdya Spdye4b Specc1 Speg Spem1 Spg21 Spg7 Sphk1 Sphk2 Spi1 Spmip6 Spmip8 Spn Spns2 Spns3 Spon2 Spopl Spout1 Sppl2a Sppl2c Spred1 Spred2 Spry1 Spry4 Spryd3
Spsb1 Spsb2 Spsb4 Sptan1 Sptbn1 Sptbn4 Sptlc1 Spty2d1 Sqor Sqstm1 Src Srcap Srd5a3 Srebf1 Srebf2 Srek1ip1 Srfbp1 Srgap2 Srp19 Srpk1 Srr Srrd Srrm1 Srrm3 Srrt
Srsf1 Srsf10 Srsf11 Srsf3 Srsf5 Srxn1 Ss18 Ssbp1 Ssbp2 Ssbp3 Ssc4d Ssh2 Ssna1 Sspn Sspo Ssr3 Sstr2 Sstr3 Ssx2ip St13 St18 St3gal2 St3gal4 St6galnac2 St6galnac4
St6galnac6 St7l Stab1 Stac Stag1 Stag3 Stam Stam2 Stambp Stambpl1 Stard10 Stard3 Stard6 Stard7 Stard8 Stard9 Stat5a Stau2 Stbd1 Stc2 Steap3 Sting1 Stk10 Stk11 Stk11ip
Stk16 Stk17b Stk24 Stk25 Stk32a Stk33 Stk36 Stk38 Stk40 Stkld1 Stn1 Ston2 Stox1 Stox2 Stpg3 Stra6 Strip1 Strn4 Stt3a Stub1 Stx11 Stx16 Stx18 Stx1a Stx1b
Stx2 Stx6 Stx7 Stx8 Stxbp2 Stxbp3 Stxbp4 Stxbp5 Sucla2 Suds3 Sufu Sugp2 Sulf1 Sult2b1 Sumo3 Sun2 Supt5 Supv3l1 Susd3 Sv2c Svbp Swt1 Sybu Syde1 Syde2
Syf2 Sympk Syn2 Syn3 Syncrip Syne1 Syne2 Syne3 Syne4 Syngap1 Syngr1 Syngr3 Syngr4 Synj2 Synpo Synrg Sys1 Syt11 Syt12 Syt14 Syt15 Syt3 Syt6 Syt8 Sytl3
Syvn1 Szrd1 Szt2 T Tac4 Tacc3 Taco1 Tada3 Taf10 Taf1b Taf1c Taf5l Taf6l Taf7l2 Tafa2 Tagln3 Tamalin Tanc1 Tanc2 Tango2 Taok2 Taok3 Tap2 Tapbp Tarbp1
Tarbp2 Tars2 Tatdn1 Tatdn3 Tax1bp3 Taz Tbata Tbc1d10a Tbc1d10c Tbc1d13 Tbc1d14 Tbc1d16 Tbc1d17 Tbc1d19 Tbc1d20 Tbc1d24 Tbc1d32 Tbc1d4 Tbc1d5 Tbc1d8 Tbc1d9b Tbcb Tbccd1 Tbck Tbl1xr1
Tbp Tbrg4 Tbx10 Tbx4 Tbx5 Tbx6 Tbxa2r Tcaf1 Tcea3 Tceal9 Tcf19 Tcf4 Tcf7l2 Tcirg1 Tcof1 Tcp1 Tcta Tcte2 Tdrkh Tdrp Tead2 Tecpr1 Teddm2 Tek Tekt5
Telo2 Ten1 Tenm3 Tenm4 Tent5a Tepsin Tes Tesc Tesk1 Tet2 Tet3 Tex10 Tex14 Tex2 Tex22 Tex264 Tex29 Tex30 Tex46 Tex52 Tfdp1 Tfdp2 Tfe3 Tfeb Tff2
Tfip11 Tfpi Tgfa Tgfb1 Tgfb1i1 Tgfb2 Tgfb3 Tgfbr1 Tgfbr3 Tgfbrap1 Tgm2 Th Thap11 Thap7 Thbs3 Thg1l Thoc3 Thop1 Thra Thrap3 Thsd1 Thsd4 Thsd7a Thtpa Thyn1
Tigd5 Timcc Timeless Timm10 Timm21 Timm22 Timm23 Timm50 Timp2 Timp4 Tinagl1 Tjap1 Tk2 Tlcd1 Tlcd3a Tlcd4 Tldc2 Tle2 Tle3 Tle6 Tlk1 Tlk2 Tlr4 Tlr5 Tlx3
Tm2d1 Tm2d2 Tm4sf1 Tm6sf1 Tm9sf1 Tm9sf2 Tma16 Tma7 Tmbim1 Tmbim4 Tmbim6 Tmc2 Tmc3 Tmc4 Tmc6 Tmc8 Tmcc3 Tmed2 Tmed4 Tmed7 Tmem101 Tmem106b Tmem107 Tmem109 Tmem11
Tmem115 Tmem116 Tmem120a Tmem120b Tmem121b Tmem128 Tmem131 Tmem131l Tmem138 Tmem143 Tmem144 Tmem160 Tmem161a Tmem164 Tmem167 Tmem167b Tmem175 Tmem176a Tmem176b Tmem179b Tmem18 Tmem183a Tmem184a Tmem184b Tmem19
Tmem201 Tmem208 Tmem214 Tmem217 Tmem218 Tmem219 Tmem222 Tmem223 Tmem229b Tmem234 Tmem237 Tmem242 Tmem245 Tmem247 Tmem258 Tmem259 Tmem263 Tmem267 Tmem270 Tmem271rt Tmem39a Tmem39b Tmem43 Tmem44 Tmem52
Tmem54 Tmem60 Tmem62 Tmem63a Tmem63b Tmem63c Tmem64 Tmem69 Tmem70 Tmem72 Tmem79 Tmem82 Tmem87b Tmem8b Tmem9 Tmie Tmigd3 Tmod1 Tmod2 Tmod3 Tmpo Tmprss4 Tmprss6 Tmprss7 Tmsb4x
Tmt1b Tmtc1 Tmtc2 Tmub1 Tnfaip2 Tnfaip8 Tnfaip8l1 Tnfrsf13b Tnfrsf13c Tnfrsf14 Tnfrsf25 Tnfsf12 Tnfsf13 Tnfsf14 Tnfsfm13 Tnik Tnip1 Tnip2 Tnk1 Tnk2 Tnks Tnni1 Tnni2 Tnni3 Tnnt1
Tnnt2 Tnnt3 Tnp2 Tnrc18 Tnrc6b Tnrc6c Tns1 Tns2 Tob2 Togaram2 Tom1l1 Tom1l2 Tomm22 Tomm40l Top2b Top3b Tor1a Tor1aip1 Tor1aip2 Tor2a Tor3a Tox Tox2 Tox4 Tpbgl
Tpcn1 Tpi1 Tpm1 Tpm3 Tppp Tpr Tpra1 Tprg1l Tprn Tpsab1 Tpt1 Trabd Traf1 Traf3ip3 Traf5 Traf6 Traf7 Trafd1 Traip Trak1 Trap1 Trappc14 Trappc2l Trappc3 Trappc6b
Trarg1 Trav21-dv12 Trdmt1 Treh Treml1 Trib1 Trib2 Trib3 Trim13 Trim15 Trim16 Trim17 Trim2 Trim25 Trim26 Trim3 Trim32 Trim36 Trim39 Trim44 Trim46 Trim47 Trim54 Trim62 Trim63
Trim65 Trim67 Trim68 Trim7 Trim75 Trim8 Trim9 Trio Triobp Trip12 Trip13 Trip4 Trip6 Trmo Trmt1 Trmt2a Trmt61a Trnau1ap Trnp1 Tro Trp53 Trp53i11 Trp53i13 Trp53rka Trp53rkb
Trp73 Trpm2 Trpm4 Trpm5 Trps1 Trpv1 Trrap Trub1 Trub2 Tsc2 Tsc22d1 Tsc22d2 Tsen54 Tsg101 Tsga10 Tshr Tshz2 Tsku Tsn Tsnaxip1 Tspan13 Tspan15 Tspan18 Tspan2 Tspan3
Tspan32 Tspan4 Tspo Tspo2 Tspoap1 Tspyl2 Tsr1 Tssk6 Tstd2 Ttc16 Ttc17 Ttc21a Ttc3 Ttc33 Ttc39b Ttc7 Ttc8 Ttc9b Ttc9c Tti1 Ttll10 Ttll11 Ttll3 Ttll8 Ttyh1
Ttyh3 Tub Tuba1b Tubb3 Tubb5 Tube1 Tubg1 Tubg2 Tubgcp2 Tubgcp3 Tubgcp4 Tufm Tulp2 Tusc1 Txlna Txndc11 Txndc16 Txndc9 Txnip Txnl4b Txnrd2 Txnrd3 Tyro3 Tyw2 U2af1
U2af2 U2surp Uaca Uba1 Uba7 Ubac2 Ubald1 Ubap2l Ubc Ube2d3 Ube2e1 Ube2e2 Ube2e3 Ube2f Ube2g2 Ube2j1 Ube2l6 Ube2q1 Ube2v1 Ube4b Ubfd1 Ubiad1 Ubl3 Ubl5 Ubl7
Ubqln2 Ubqln4 Ubr2 Ubr4 Ubxn1 Ubxn10 Ubxn11 Ubxn6 Ubxn8 Uck1 Uckl1 Ucn2 Ucp2 Ufm1 Ufsp1 Ufsp2 Uggt1 Uhmk1 Uhrf1 Ulk1 Ulk2 Ulk3 Umad1 Umodl1 Umps
Unc119 Unc13d Unc45a Unc50 Unc5a Unc5b Unc5cl Unc80 Ung Unk Unkl Upf2 Upk2 Upk3b Upk3bl Upp1 Uqcc1 Uqcc6 Uqcrc1 Uqcrc2 Uqcrh Urb2 Urgcp Uri1 Urm1
Uroc1 Urod Uros Usb1 Use1 Usf1 Usf2 Ush1c Uso1 Usp1 Usp12 Usp14 Usp19 Usp2 Usp20 Usp21 Usp28 Usp29 Usp30 Usp32 Usp37 Usp4 Usp40 Usp42 Usp45
Usp47 Usp49 Usp5 Usp51 Usp53 Usp6nl Usp9x Uspl1 Utp14b Utp18 Utp3 Uxs1 Vamp1 Vamp4 Vamp5 Vamp8 Vangl1 Vars1 Vars2 Vasn Vasp Vat1l Vav1 Vav3 Vcan
Vcl Vdac1 Vdac3 Vegfa Vezf1 Vgll4 Vil1 Vill Vim Vipr1 Vipr2 Vpreb1a Vps11 Vps13d Vps16 Vps18 Vps25 Vps28 Vps33a Vps36 Vps41 Vps45 Vps4b Vps51 Vps54
Vps72 Vps8 Vps9d1 Vrk1 Vrk3 Vrtn Vsig10 Vsig8 Vsir Vsx2 Vti1b Vwa3b Vwa5b1 Vwa5b2 Vwa7 Vwf Wac Wap Wars1 Was Washc1 Washc4 Wbp1 Wbp11 Wbp1l
Wbp2 Wbp4 Wdfy1 Wdhd1 Wdr24 Wdr25 Wdr26 Wdr3 Wdr31 Wdr35 Wdr36 Wdr38 Wdr41 Wdr43 Wdr45 Wdr46 Wdr53 Wdr6 Wdr62 Wdr7 Wdr70 Wdr75 Wdr76 Wdr90 Wdr91
Wfdc1 Wfdc3 Wfdc5 Wfikkn2 Wipf2 Wipf3 Wiz Wnk2 Wnk4 Wnt1 Wnt10b Wnt11 Wnt2 Wnt3 Wnt5a Wnt6 Wrap53 Wsb2 Wscd2 Wtap Wtip Wwc1 Wwc2 Wwox Wwp2
Xaf1 Xkr5 Xkr6 Xkr7 Xpnpep1 Xpnpep3 Xpo1 Xpo6 Xpo7 Xpot Xrcc4 Xtbd1 Xxylt1 Xylt1 Yaf2 Yars1 Yars2 Ybx1 Yeats4 Yipf1 Yipf4 Yju2 Yju2b Ylpm1 Yme1l1
Yod1 Ypel1 Ypel3 Yrdc Ythdf1 Ywhag Ywhaz Yy1 Zbed6 Zbtb17 Zbtb18 Zbtb20 Zbtb21 Zbtb26 Zbtb37 Zbtb4 Zbtb40 Zbtb42 Zbtb47 Zbtb48 Zbtb6 Zbtb7a Zbtb7b Zbtb8os Zc3h10
Zc3h11a Zc3h18 Zc3h3 Zc3h6 Zc3h7a Zc3hav1 Zc3hav1l Zc3hc1 Zcchc17 Zcchc7 Zdhhc1 Zdhhc18 Zdhhc2 Zdhhc21 Zdhhc24 Zdhhc4 Zdhhc7 Zeb1 Zer1 Zfand1 Zfand2a Zfand2b Zfand3 Zfhx2 Zfhx4
Zfp1007 Zfp109 Zfp111 Zfp113 Zfp114 Zfp13 Zfp143 Zfp174 Zfp189 Zfp248 Zfp26 Zfp263 Zfp276 Zfp277 Zfp28 Zfp287 Zfp292 Zfp30 Zfp319 Zfp326 Zfp354a Zfp358 Zfp36 Zfp362 Zfp365
Zfp367 Zfp37 Zfp382 Zfp385c Zfp40 Zfp408 Zfp41 Zfp423 Zfp428 Zfp446 Zfp449 Zfp458 Zfp467 Zfp473 Zfp511 Zfp512b Zfp513 Zfp523 Zfp524 Zfp526 Zfp532 Zfp551 Zfp553 Zfp563 Zfp568
Zfp574 Zfp575 Zfp579 Zfp593 Zfp597 Zfp599 Zfp606 Zfp61 Zfp617 Zfp618 Zfp62 Zfp623 Zfp629 Zfp637 Zfp64 Zfp644 Zfp648 Zfp65 Zfp658 Zfp664 Zfp667 Zfp668 Zfp677 Zfp683 Zfp697
Zfp7 Zfp704 Zfp706 Zfp707 Zfp710 Zfp729a Zfp738 Zfp74 Zfp740 Zfp748 Zfp770 Zfp771 Zfp787 Zfp790 Zfp82 Zfp820 Zfp825 Zfp846 Zfp850 Zfp865 Zfp866 Zfp879 Zfp882 Zfp90 Zfp93
Zfp940 Zfp941 Zfp949 Zfp953 Zfp956 Zfp958 Zfp959 Zfp961 Zfp994 Zfpm1 Zfr Zfyve1 Zfyve19 Zfyve27 Zfyve28 Zfyve9 Zhx1 Zhx2 Zhx3 Zic4 Zkscan14 Zkscan17 Zkscan2 Zkscan3 Zkscan8
Zmat3 Zmat4 Zmiz2 Zmym1 Zmym3 Zmym4 Zmynd11 Zmynd12 Zng1 Znrf3 Zp1 Zp3 Zpr1 Zranb3 Zscan10 Zscan12 Zscan2 Zscan22 Zscan29 Zswim2 Zswim3 Zswim9 Zup1 Zyx Zzef1

Transcription factor: Plagl1 (pleiomorphic adenoma gene-like 1)
